FAM120C (Homo sapiens): relations recorded in MSigDB transcription factor motif sets

FAM120C has its expression controlled by E2F1; GATA1; JUN; MTF1; NF1; NRF1; TFDP1; YY1.